BL5987 (ZNF318)
Homo sapiens, Harmonizome dataset NURSA Protein Complexes

Set type: protein complex
Association: protein-protein complex associations by identification of protein in complex recovered using IP-MS
Measurement: protein complex by immuno-precipitation followed by mass spectrometry

Genes (257):
PARP1 PPIA SMC3 CHD8 G3BP1 KIF23 ACTG1 CLASP1 NUDT21 DIDO1 ARHGEF1 GTF3C5 UBA52 WRNIP1 DDX39A PCNT CTNND1 RPS6 EFTUD2 HSPA1B CHERP PUF60 C4B USP7 HSPB1
HNRNPU TUBB PAXX MSH6 RAVER1 KPNB1 TLN1 POLDIP3 U2SURP CAPRIN1 ATG16L1 TPR HNRNPA1 SMU1 TOP2B HSP90B1 PTBP1 GTF3C2 RPL10 GTF2I RPS14 FIP1L1 SMARCD1 SUPT16H DSP
HDAC1 DDX17 UBAP2L DNM2 BCOR SART1 PCBP1 ADAMTS12 SF3A1 EEF1A1 HLTF RIF1 SMC1A LDHA CCT8 USP9Y HNRNPF ZNF148 AKAP8L TRIM28 DCD RPRD2 CLASP2 SMARCC2 TOP1
TRIM27 HUWE1 HSPA8 ENO1 CCT6A SMARCA4 RPL11 MATR3 MSH2 TARDBP HDAC2 COPZ1 TPX2 CNOT1 DHX9 HNRNPM TAF15 AKAP8 COIL ZNF318 TUBB2A ACTG2 SFPQ IPO5 NONO
ATG5 MYH9 RPA1 MAP7 H4C16 PFKP PDCD6 NCOR1 IMPDH2 PCBP2 SF3B3 MKI67 RFC3 RPA2 ACTC1 GTSE1 SMARCE1 FUS LAS1L VIM ACTL6A RPL22 HSPA2 EWSR1 SMC4
CKAP5 AHNAK EEF1A2 TRIP13 GAPDH RANBP2 NFATC2IP SF3B1 HSPA5 DDX5 ECT2 KIF2C RACGAP1 MAGED2 RPL18 MTREX HNRNPK U2AF1 RPLP0 CTTN MYH3 GIGYF2 TUBA3E RBM6 CCT4
SCAF4 RUVBL1 RBM10 DHX15 AMPD3 LIG4 INO80 KPNA1 XRCC5 SF3A3 HSPD1 TCOF1 PKM NUCLEOLIN PRKDC FLNA GATAD2A DNAH7 SPACA7 NDRG1 XRCC6 TUBB4B PGK1 FASN RPS27A
EIF4A1 SSRP1 GTF3C3 POLD1 PDCD10 TUBA4A SNRPD3 ANLN HSP90AA1 TPI1 DDB1 SNRNP200 ACTB HRNR API5 PRPF8 SEC16A EEF2 RBM14 HELLS PHGDH CUL2 IQGAP1 USP39 NELFCD
PRPF6 EIF4A3 FNBP4 RUVBL2 DMAP1 EPRS1 NUMA1 HDLBP TUBA1B RBM39 RPL7A DDX3Y HSPA1L ZBTB43 TUBB3 HCFC1 ABCA13 EIF4A2 NPM1 IMPDH1 HSP90AB1 SEPTIN9 RFC4 RPS8 CCAR2
LMNA DDX46 SF3B6 TUBB6 DIAPH3 IRS2 PPP1CB SYMPK SCML2 TOP2A NOLC1 TKT GPI PKP3 CCAR1 RPLP1 RBBP5 DDX23 CCT2 HSPA6 DDX21 MAD1L1 MTA2 NAT10 KHDRBS1
DSG1 U2AF2 TFIP11 TUBA1C ACTL8 RPS3 SMARCA5
